Compounds and their targets, DGIdb
Organism: Homo sapiens
Each line gives the genes, then the name.

CTSB (inhibitor; GuideToPharmacology) -> Z-ARG-LEU-VAL-AGLY-ILE-VAL-OME
CTSB (inhibitor; GuideToPharmacology); ELANE (inhibitor; GuideToPharmacology); PREP (inhibitor; GuideToPharmacology) -> POSTSTATIN
CTSC (TTD) -> GSK2793660
CTSC (inhibitor; ChEMBL, GuideToPharmacology) -> BRENSOCATIB
CTSC (inhibitor; GuideToPharmacology) -> ICATCXPZ-01
CTSC (inhibitor; GuideToPharmacology) -> COMPOUND 3D [PMID: 3941405]
CTSD (TTD) -> PMID10498202C1
CTSD (inhibitor; GuideToPharmacology) -> COMPOUND 1 [PMID: 10498202]
CTSD (inhibitor; GuideToPharmacology) -> COMPOUND 33 [PMID: 32003991]
CTSD (inhibitor; GuideToPharmacology); BACE2 (inhibitor; GuideToPharmacology); BACE1 (inhibitor; GuideToPharmacology) -> β-SECRETASE INHIBITOR IV
CTSE (inhibitor; GuideToPharmacology) -> COMPOUND 2 [PMID: 8410973]
CTSE (inhibitor; GuideToPharmacology); CASP14 (inhibitor; GuideToPharmacology); CTSD (inhibitor; GuideToPharmacology) -> GRASSYSTATIN A
CTSF (inhibitor; GuideToPharmacology); CTSS (inhibitor; GuideToPharmacology) -> COMPOUND (R)-26 [PMID: 22686657]
CTSG (TTD); ELANE (TTD) -> Peptide analog 60
CTSG (TTD); ELANE (TTD) -> Peptide analog 55
CTSG (TTD); ELANE (TTD) -> Peptide analog 58
CTSG (TTD); ELANE (TTD) -> Peptide analog 61
CTSG (TTD); ELANE (TTD) -> Peptide analog 62
CTSG (TTD); ELANE (TTD) -> Peptide analog 57
CTSG (TTD); ELANE (TTD) -> Peptide analog 56
CTSG (TTD); ELANE (TTD) -> Peptide analog 59
CTSG (TTD); ELANE (TTD) -> Peptide analog 70
CTSG (inhibitor; GuideToPharmacology) -> COMPOUND 1 [PMID: 11425539]
CTSG (inhibitor; GuideToPharmacology); ATXN2 (DTC) -> ALOXISTATIN
CTSG (inhibitor; GuideToPharmacology); PRTN3 (inhibitor; GuideToPharmacology); ELANE (inhibitor; GuideToPharmacology) -> COMPOUND 4G [PMID: 22595175]
CTSH (inhibitor; GuideToPharmacology) -> COMPOUND 1E [PMID: 27285276]
CTSK (DTC) -> 2-(1-CYCLODODECYLETHYLIDENE)HYDRAZINECARBOTHIOAMIDE
CTSK (TTD) -> PMID27998201-Compound-8
CTSK (TTD) -> PMID27998201-Compound-10
CTSK (TTD); CTSS (TTD) -> Oxotetrahydro-2-H-furo[3.2-b]pyrrol-4(5-H)-yl derivative 1
CTSK (TTD); CTSS (TTD) -> PMID27998201-Compound-15
CTSK (TTD); CTSS (TTD) -> SAR-114137
CTSK (TTD, TdgClinicalTrial) -> VEL-0230
CTSK (TdgClinicalTrial) -> MIV-701
CTSK (inhibitor; ChEMBL) -> ONO-5334
CTSK (inhibitor; ChEMBL, GuideToPharmacology, TALC) -> BALICATIB
CTSK (inhibitor; GuideToPharmacology) -> COMPOUND 23 [PMID: 35944849]
CTSK (inhibitor; GuideToPharmacology) -> L873724
CTSK (inhibitor; GuideToPharmacology); CAPN1 (inhibitor; GuideToPharmacology); CTSL (inhibitor; GuideToPharmacology) -> GC-376
CTSK (inhibitor; GuideToPharmacology); CTSH (inhibitor; GuideToPharmacology) -> COMPOUND 1B [PMID: 16290936]
